Gene set: MP_INCREASED_LIPID_LEVEL
Species: Mus musculus
Database: MSigDB 2026.2.Mm, Mammalian Phenotype Ontology
Description: increase in the concentrations of fat-soluble substances (molecules composed of carbon and hydrogen and are characteristically insoluble in water) in the body
Exact source: MP:0014460

Members (857):
1700008P02Rik 2010003K11Rik Abca1 Abca12 Abcb11 Abcb4 Abcc2 Abcd1 Abcd2 Abcg1 Abcg2 Abcg5 Abcg8 Abhd15 Abhd5 Acacb Acadl Acads Acan Acbd5 Acot11 Acot12 Acot5 Acox1 Acsbg1
Acsm3 Actr6 Adamts16 Adck2 Adcy10 Adcy2 Adcyap1 Adgrf5 Adgrg6 Adipoq Adipor1 Adss2 Adtrp Agl Agpat2 Agtrap Aida Ak4 Akp3 Akr1b7 Alad Aldh2 Aldoc Alg8 Alg9
Alms1 Alox5 Amacr Ampd2 Anapc15 Angptl6 Ank2 Ankrd11 Ankrd26 Ano8 Ap1m2 Ap2a2 Ap4e1 Ap4m1 Apc Apmap Apoa1 Apoa2 Apoa5 Apob Apobec1 Apoc1 Apoc2 Apoc3 Apoc4
Apoe Apof Apol6 Aqp1 Aqp12 Aqp3 Aqp7 Aqp8 Aqp9 Arf3 Arhgdia Arhgef38 Arid3a Armc3 Arrb2 Arv1 Asic1 Aspm Aspn Asxl2 Atg2b Atn1 Atp10a Atp11c Atxn2
Atxn7l2 Baat Banp Bbs2 Bbs4 Bbs9 Bco1 Bco2 Bhmt Bloc1s1 Bltp3b Bmal1 Bnip3 Boc Brd2 Brwd1 Bscl2 Btbd9 C1ql4 C1qtnf1 C1qtnf12 C1qtnf2 C1qtnf9 C2cd5 C3
C4bp Cacfd1 Cacng3 Camsap3 Cav1 Cavin1 Ccar2 Ccdc120 Ccdc18 Ccdc77 Ccdc80 Ccdc93 Ccl9 Ccnq Cd22 Cd27 Cd36 Cdc20b Cdc42 Cdca7l Cdca8 Cdh9 Cdk4 Cdkal1 Cdkn1a
Cdkn1b Ceacam2 Ceacam23 Cebpa Cebpb Cep19 Ces1g Ces2a Cfap119 Chd2 Chka Chrna7 Cib2 Cidec Clcnkb Clock Clpp Clps Cmklr2 Cmpk2 Coa3 Cog2 Col18a1 Col4a5 Col6a3
Col9a2 Col9a3 Colec10 Coq8a Cox10 Cox14 Cpe Cps1 Cpt1a Cpt1c Crtc1 Crygs Csf2 Csf2ra Csnk1g3 Cspg4 Cstb Ct45a Ctf1 Cth Cxcl9 Cyb561 Cyb5r4 Cybrd1 Cyp17a1
Cyp19a1 Cyp27a1 Cyp2c23 Cyp2c70 Cyp7a1 Cyp8b1 Dap Dars2 Dbi Dctn4 Ddhd2 Ddit3 Decr1 Dennd5b Dgki Dgkk Dguok Dhrs7b Dhtkd1 Dhx30 Dicer1 Dlk1 Dnajc2 Dnajc7 Dnajc9
Dnase2b Dntt Dsg1c Dtx1 Duox2 Duoxa2 Dusp3 E130308A19Rik Echdc1 Eci1 Ecrg4 Ecscr Edem1 Eftud2 Egr1 Ehmt1 Eif2ak3 Elk3 Elmod2 Elovl2 Elovl5 Elovl6 Enho Enpp6 Entr1
Epm2a Eps15 Epx Ercc1 Ercc8 Ermn Esr1 Esrra Exph5 Ezh2 Faah Fabp2 Fabp3 Fabp4 Fabp6 Fads2 Fads3 Fam13a Fam186b Fam81b Fbxo9 Ffar1 Ffar4 Fgd4 Fgf10
Fgf20 Fgf21 Fgf23 Fgl1 Fhip2b Firrm Flg Flvcr2 Fndc7 Foxa2 Fpr3 Frrs1 Fstl1 Fto Fuca1 G0s2 G6pc1 Galnt11 Galnt2 Galnt3 Galr3 Gars1 Gcgr Gck Gde1
Gemin4 Gfm1 Gfpt1 Ggps1 Ghrhr Gimap6 Gk Gk5 Glg1 Glra4 Gm20646 Gm26330 Gm5127 Gm94 Gna11 Gnao1 Gnas Gnmt Gpat3 Gpbar1 Gpd2 Gpihbp1 Gpr12 Gpr26 Gpr39
Gpr45 Gpr61 Gprc6a Gramd1c Grm3 Grxcr1 Gt(ROSA)26Sor Gucy2c Gulo Gys2 H1f10 H3f3b Hacl1 Hadh Hadha Hbs1l Heatr3 Heca Hgsnat Hif1an Hilpda Hint2 Hmgcr Hmgcs2 Hnf1a
Hnf4a Hoxa2 Hpn Hrh1 Hsd11b1 Hsd17b13 Hsd17b4 Hsd3b7 Hsf2bp Hspa5 Iars1 Ift25 Ift43 Ift88 Igfals Iigp1c Ikzf2 Il10 Il12a Il13 Il21r Il25 Ilkap Impact Ing5
Insr Ints12 Ipo7 Irgm1 Irgm2 Irs1 Irs2 Itga8 Itgbl1 Jund Kash5 Kat8 Kbtbd2 Kcna6 Kcne3 Kcnh3 Kctd1 Kctd19 Kdm3a Khk Kif12 Kif13b Kif18b Kif2c Kl
Klc2 Klf15 Klhl5 Kmt2b Kmt2d Krt34 Krtcap2 L3mbtl3 Lactb Lama2 Lama5 Lamb2 Larp6 Lca5l Lcat Lcn2 Ldlr Ldlrap1 Lep Lepr Lexis1 Lgals12 Lgals3 Lgals7 Lipa
Lipc Lipe Lipg Lipi Lmf1 Lmna Lonp1 Lonrf3 Lpcat2 Lpin1 Lpin2 Lpl Lrba Lrp3 Lrp5 Lrp6 Lrrk1 Lst1 Ltk Lypd3 Lyplal1 Map3k1 Map3k10 Marchf8 Mboat4
Mboat7 Mbtps1 Mc4r Mcu Mdk Mecp2 Med23 Megf6 Mettl16 Mettl22 Mexis Mfsd2a Mgat4a Mgst1 Mir122 Mir33 Mir378a Mocos Mpv17 Mrps12 Ms4a4d Msi2 Msto1 Msx1 mt-Tl1
Mta1 Mtor Mttp Muc2 Myo18b Nab1 Nadk2 Ncapd3 Ncoa3 Ncoa5 Ncoa6 Ncor1 Ndufa1 Ndufs6 Neil1 Nelfcd Neu2 Neu4 Nexmif Nfasc Nfkb1 Ninj2 Nisch Nkx2-3 Nlrp3
Nmu Nnt Nodal Nos1 Nos2 Nos3 Npc1 Npc2 Nphp3 Npl Nptn Npy1r Npy5r Nqo1 Nr0b1 Nr0b2 Nr1d1 Nr1h3 Nr1h4 Nr3c1 Nras Nrxn2 Nsmce1 Ntf5 Ntrk2
Nuak2 Nucb2 Nup205 Nwd1 Nxn Obp2a Oca2 Oma1 Opa3 Or9g4 Orm2 Osbpl8 Osmr Otc Otud3 Otud6a Oxtr P2ry13 Pacrg Padi3 Padi4 Pak1 Pank1 Park7 Parp4
Pax5 Pbx3 Pck1 Pcmt1 Pcsk2 Pcsk9 Pctp Pdcd6ip Pde3b Pde8b Pdgfrb Pdk4 Pdpn Pdzd8 Pdzk1 Pex1 Pex10 Pex11a Pex7 Pgcka1 Pgrmc1 Phb1 Phf8 Phkb Phrf1
Phyh Piezo2 Pik3c2a Pik3c2g Pitpnc1 Pla2g6 Plac9 Plagl2 Plekhh1 Plin5 Pllp Pls3 Plscr3 Pltp Plvap Plxnc1 Pm20d1 Pnlip Pnpla1 Pnpla2 Pnpla3 Polr2h Pom121l2 Pon1 Pon2
Pon3 Ppa1 Ppara Ppard Pparg Ppargc1b Ppil3 Ppme1 Ppp1r3c Prdm12 Prdx3 Prdx5 Prf1 Prkaa2 Prkab2 Prkra Prlh Prlhr Prox1 Prr5 Psen1 Ptcd1 Ptgis Ptpn11 Ptpn23
Pttg1 Rab28 Rab43 Ralgapa1 Raly Rapgef3 Rapsn Rars2 Rasa3 Rasal3 Rbl2 Rbm14 Rbm20 Rec8 Reg3g Resp18 Retreg3 Rexo2 Rfc1 Rgn Rgs4 Rgs9 Rhag Rhobtb1 Rhpn1
Rmrp Rnf10 Rnf14 Rnf144b Rnf145 Rnf25 Rpl26 Rpn2 Rras Rrm2b Rsbn1 Runx1t1 Rwdd1 S2bpcox16 Samd4 Sar1b Scarb1 Scd1 Scimp Sclt1 Scp2 Scrib Sdc1 Sdc2 Sdha
Sec61a1 Secisbp2l Selenov Serac1 Serf1 Serpina12 Serpina3c Serpinb2 Serpinb5 Sesn2 Sgms2 Shh Shkbp1 Shld1 Sidt2 Sik2 Sik3 Sirt2 Sirt3 Sirt6 Sirt7 Sis Ska2 Sla2 Slc10a1
Slc10a2 Slc10a3 Slc10a6 Slc13a1 Slc24a4 Slc25a13 Slc25a47 Slc28a1 Slc2a2 Slc2a8 Slc37a4 Slc38a10 Slc39a8 Slc3a1 Slc40a1 Slc43a2 Slc46a3 Slc51a Slc52a3 Slc5a10 Slc5a5 Slc7a2 Slc9a4 Slc9a6 Slc9a9
Slco1b2 Slco3a1 Sln Smpd1 Smyd2 Snap25 Snrk Snx15 Snx6 Snx8 Soat1 Soat2 Socs2 Sox17 Spryd3 Sqstm1 Srebf1 Sstr1 Stag1 Stard10 Stard3 Steap4 Stt3b Stx2 Stx6
Syce1l Syne3 Taf2 Tbc1d22a Tbc1d4 Tbc1d5 Tbc1d9b Tbx22 Tcaim Tchp Tecr Terf2ip Tfec Tgfa Tgfb1i1 Tgfbr2 Them5 Thrb Thsd7b Tigit Tlr2 Tlr5 Tm6sf2 Tm9sf3 Tm9sf4
Tmc7 Tmem129 Tmem163 Tmem176a Tmem205 Tmem237 Tmem241 Tmem51 Tmem87b Tmem9b Tnf Tnfaip1 Tnfsf4 Tns2 Tpcn2 Tra2b Trabd2b Trappc10 Trappc9 Trh Trim13 Trim37 Trip13 Trmt10a Trpc2
Trpm1 Trub2 Tsga13 Tshr Tspan17 Ttc17 Tub Txndc11 Txnip Tyk2 Uaca Ube2b Ube2j1 Ube2o Ube3c Ubiad1 Ucp3 Uhmk1 Ulk3 Unc5cl Uox Usp11 Usp12 Usp24 Usp47
Usp53 Uts2 Vcp Vldlr Vps33b Wdfy2 Wdr41 Wdr45 Wdr53 Wnt1 Wnt3a Wrn Xdh Xrcc5 Yae1d1 Ydjc Ypel4 Zbtb24 Zc3h12c Zc3h13 Zdhhc4 Zeb1 Zfp175 Zfp202 Zfp280d
Zfp346 Zfp532 Zfp637 Zfp715 Zfp763 Zmym4 Zranb3
